Relations of Homo sapiens RHOBTB3 in MSigDB transcription factor motif sets, through Pathway Commons

RHOBTB3 has its expression controlled by GATA3; LEF1; LHX3; MEF2A; MYB; MYC; PAX6; POU2F1.